# Phf19 (PHD finger protein 19)

Organism: Mus musculus
Source: TFLink, small- and large-scale evidence

Targets (3180):
1110004F10Rik, 1500011B03Rik, 1600014C23Rik, 1700001O22Rik, 1810024B03Rik, 3110001I22Rik, 3110082J24Rik, 3300002I08Rik, 4921504E06Rik, 4930447C04Rik, 4930519P11Rik, 4930553M12Rik, 5730522E02Rik, 5730596B20Rik, 6430548M08Rik, 9030612E09Rik, 9530068E07Rik, A230052G05Rik, A4galt, A930004D18Rik, Aagab, Aard, Aatf, Abat, Abca1,
Abca4, Abcb1a, Abcb7, Abcd3, Abcg4, Abhd15, Abhd5, Abhd6, Abi2, Ablim1, Abt1, Acaca, Acad11, Acad9, Acadl, Acan, Acbd4, Acbd6, Accs, Ache, Acot1, Acot7, Acoxl, Acsf3, Acsl1,
Acsm3, Adad1, Adam12, Adamts10, Adamts15, Adamts2, Adamts3, Adamts5, Adamts8, Adar, Adat1, Adcy1, Adcy3, Adcy7, Adcy8, Add1, Add3, Adgra2, Adgrb1, Adgrb2, Adgrb3, Adgrf3, Adgrg6, Adgrl2, Adgrl3,
Adgrv1, Adra1a, Adra1b, Adra1d, Adrb1, Adss2, Aebp1, Afap1, Afap1l2, Afdn, Agbl3, Ago4, Agtpbp1, Ahcyl1, Aif1l, Ajap1, Ak4, Ak8, Ak9, Akap1, Akap13, Akap7, Akap9, Akr1c14, Akr1c19,
Akt3, Alas1, Alcam, Aldh1a2, Aldh1a3, Aldh1b1, Aldh1l2, Aldh3a2, Aldh4a1, Aldh7a1, Alg11, Alg3, Alg9, Alkal2, Alkbh3, Alkbh7, Alox15, Alox5, Als2, Alx3, Amdhd1, Amn1, Amz1, Anapc16, Angptl4,
Ank, Ank3, Ankib1, Ankmy2, Ankra2, Ankrd12, Ankrd13d, Ankrd28, Ankrd34b, Ankrd6, Ankrd63, Anks1b, Ano1, Ano10, Ano4, Anp32a, Anp32e, Antxr2, Aox1, Ap1ar, Ap1g1, Ap2a2, Ap3s2, Ap4e1, Ap5m1,
Apba2, Apbb1, Apbb1ip, Apbb2, Apobec3, Apoh, Apoo, App, Appl2, Aqp2, Aqp5, Ar, Areg, Arfgap3, Arfip1, Arfip2, Arhgap1, Arhgap11a, Arhgap12, Arhgap20, Arhgap21, Arhgap24, Arhgap31, Arhgap33, Arhgdib,
Arhgef1, Arhgef10l, Arhgef11, Arhgef19, Arhgef2, Arhgef26, Arhgef28, Arhgef39, Arhgef4, Arhgef5, Arhgef7, Arhgef9, Arid1a, Arid2, Arid3b, Arid3c, Arid4a, Arid5a, Arl2, Arl6ip6, Arl8b, Armc8, Armc9, Armh3, Arnt2,
Arpp21, Arx, Asap1, Asb7, Ascc1, Ascl4, Asic1, Asic2, Asnsd1, Aspa, Asphd2, Asrgl1, Ass1, Asxl1, Asxl3, Atad2, Atf1, Atf3, Atf7ip, Atg12, Atic, Atm, Atoh1, Atoh7, Atoh8,
Atosb, Atp1a1, Atp1a3, Atp2a3, Atp2c1, Atp5f1a, Atp6v1b2, Atp6v1c2, Atp6v1g2, Atp7b, Atpsckmt, Atrip, Atxn7l2, Aurkaip1, Auts2, Avl9, Axin1, Axin2, AY074887, Azi2, Azin1, B2m, B3galnt1, B3galt4, B4galnt2,
B4galt1, B4galt3, B4galt5, B930094E09Rik, B9d2, Bach2, Bad, Bag1, Bag5, Bag6, Bambi, Banf1, Bap1, Barhl1, Barhl2, Basp1, Batf, Batf3, Baz1a, Baz2b, Bbs7, Bbx, BC025920, BC049762, BC051142,
Bcan, Bcl11a, Bcl11b, Bcl2, Bcl2l1, Bcl6, Bcorl1, Bdnf, Bean1, Begain, Bfar, Bhlhe41, Bin3, Bloc1s5, Bltp1, Bltp3a, Blvrb, Bmi1, Bmp6, Bmp7, Bmper, Bmpr1b, Bms1, Bnc1, Bnc2,
Boc, Bod1l, Boll, Borcs7, Bpnt2, Bptf, Brd3, Brd7, Brsk2, Bscl2, Btbd18, Btbd9, Btg1, Bub1, Bub3, Bzw1, C1d, C1qbp, C1ql2, C1qtnf4, C2, C2cd4a, Ca10, Ca11, Ca14,
Ca7, Ca8, Cab39l, Cabcoco1, Cacna1a, Cacna1c, Cacna1d, Cacna1e, Cacna1g, Cacna1i, Cacna2d1, Cacnb2, Cacnb3, Cacnb4, Cacng2, Cacng4, Cadm2, Cadps2, Calb2, Calcr, Calm1, Calm2, Calm3, Calr, Calu,
Cand1, Cant1, Capn2, Capn7, Carhsp1, Carmil3, Cask, Caskin1, Casp16, Casp2, Casp7, Casq2, Cast, Casz1, Catsper2, Cav1, Cbln2, Cbr1, Cbx2, Cbx6, Cby1, Cc2d1b, Ccar1, Ccdc102a, Ccdc106,
Ccdc112, Ccdc122, Ccdc125, Ccdc148, Ccdc157, Ccdc159, Ccdc17, Ccdc171, Ccdc18, Ccdc38, Ccdc47, Ccdc51, Ccdc71, Ccdc92, Ccdc92b, Ccn2, Ccnd2, Ccne2, Ccni, Ccnjl, Ccp110, Ccr10, Ccr9, Ccser1, Cct3,
Cct4, Cct5, Cct8, Cd14, Cd164, Cd24a, Cd274, Cd276, Cd2ap, Cd34, Cd55, Cd83, Cdan1, Cdc123, Cdc16, Cdc20b, Cdc25a, Cdc25b, Cdc27, Cdc42bpa, Cdc42ep1, Cdc7, Cdca2, Cdca7l, Cdh1,
Cdh11, Cdh13, Cdh18, Cdh2, Cdh20, Cdh4, Cdh5, Cdh7, Cdh8, Cdin1, Cdk15, Cdk17, Cdk2ap1, Cdk6, Cdk8, Cdkl5, Cdkn2a, Cdkn2c, Cdnf, Cdx1, Cdyl2, Cebpa, Cebpz, Celf2, Celf4,
Cend1, Cenpo, Cenps, Cenpu, Cenpv, Cep120, Cep126, Cep19, Cep55, Cep95, Cerkl, Cetn3, Cfap119, Cfap251, Cfap299, Cfap97, Cfd, Cftr, Cgas, Cgn, Ch25h, Chaf1a, Chchd7, Chfr, Chi3l1,
Chic2, Chid1, Chmp2b, Chmp3, Chmp5, Chmp7, Chn2, Chordc1, Chpt1, Chrd, Chrdl2, Chrm2, Chrm3, Chrna4, Chst10, Chst11, Chst8, Cib1, Cibar1, Cited2, Ciz1, Clcf1, Cldn12, Clec2l, Clic6,
Clint1, Clk4, Cln3, Cln5, Clock, Clptm1, Cltc, Clvs2, Cmtm4, CN725425, Cnbd2, Cnbp, Cndp2, Cnih3, Cnih4, Cnmd, Cnnm4, Cnot1, Cnot10, Cnot2, Cnpy1, Cnr1, Cntln, Cntn1, Cntn5,
Cntnap1, Cntnap2, Cntnap3, Cntnap5a, Coa8, Cobl, Col11a2, Col12a1, Col13a1, Col14a1, Col16a1, Col1a2, Col26a1, Col2a1, Col4a2, Col5a1, Col8a1, Col9a2, Commd3, Commd7, Commd8, Copa, Copb1, Cops5, Cops7b,
Coq2, Coq8a, Corin, Coro6, Coro7, Cox16, Cox7c, Cpa2, Cpd, Cpe, Cpeb1, Cpeb2, Cpm, Cpne5, Cpsf4, Cpsf7, Cpxm2, Cpz, Cracd, Crb2, Crebzf, Crhr1, Crhr2, Crip1, Cript,
Crlf1, Crmp1, Crtc3, Cryba2, Crybg1, Csdc2, Csgalnact2, Csmd2, Csmd3, Csnk1d, Csnk2b, Cspp1, Csrp2, Cstad, Cstb, Ctnna3, Ctnnb1, Ctnnbip1, Ctsc, Cttnbp2, Ctxnd1, Cuedc1, Cul3, Cul4a, Cul9,
Cux1, Cux2, Cwc15, Cwc27, Cxcl12, Cxxc4, Cyb5r2, Cyhr1, Cyp1b1, Cyp26a1, Cyp27a1, Cyp4v3, Cyp4x1, Cys1, D030025P21Rik, D430041D05Rik, D630045J12Rik, Dab2ip, Dagla, Daglb, Dand5, Dap, Dapk2, Dars1, Dazl,
Dbf4, Dbi, Dbn1, Dbx1, Dcaf10, Dcaf13, Dcaf5, Dcakd, Dcbld1, Dcc, Dcdc2a, Dchs1, Dchs2, Dck, Dclk1, Dcp1a, Dcph1, Dcstamp, Dctd, Ddah1, Ddc, Ddhd1, Ddhd2, Ddr1, Ddx18,
Ddx25, Ddx39a, Ddx39b, Ddx41, Ddx42, Ddx46, Ddx51, Ddx55, Degs1, Dennd11, Dennd1a, Dennd2d, Dennd4b, Dennd6a, Depdc1a, Desi2, Dffb, Dgcr8, Dgkb, Dgkd, Dgke, Dgki, Dgkz, Dguok, Dhfr,
Dhx30, Dhx32, Dhx38, Dhx40, Dido1, Dio3, Dipk1c, Dis3l, Disc1, Disp2, Dixdc1, Dkc1, Dlg5, Dlgap3, Dlk1, Dlk2, Dll1, Dll3, Dll4, Dlx1, Dlx2, Dlx4, Dlx5, Dmc1, Dmrt2,
Dmrt3, Dmrta2, Dmxl1, Dnah7b, Dnah7c, Dnai2, Dnaja2, Dnajb4, Dnajc1, Dnajc22, Dnajc24, Dnajc3, Dnajc6, Dnase2a, Dnhd1, Dnpep, Dnttip2, Doc2b, Dock10, Dock3, Dock4, Dolpp1, Donson, Dpp10, Dpp4,
Dpp6, Dppa3, Dpy19l4, Dpys, Dpysl2, Draxin, Drd5, Drgx, Drosha, Dscc1, Dsg2, Dsn1, Dsp, Dstn, Dstyk, Dtymk, Duox2, Duoxa2, Dusp14, Dusp16, Dusp2, Dusp26, Dxo, Dync1i1, Dync1i2,
Dynlt1, Dysf, Dzip1, Dzip1l, E130114P18Rik, E2f5, E2f6, E2f7, E2f8, Eapp, Ebf1, Ebf2, Ebf3, Ebf4, Ece1, Ece2, Ech1, Eci3, Ecpas, Ecrg4, Edil3, Eef1a1, Eef1akmt4, Eef1d, Eef2k,
Eef2kmt, Eeig1, Efcab14, Efcab3, Efcab6, Efcab7, Efcab9, Efcc1, Efna5, Efr3a, Efr3b, Egf, Egfem1, Egr2, Egr3, Egr4, Ehmt2, Eid1, Eif1ad, Eif2a, Eif2ak1, Eif3f, Eif4e2, Eif4e3, Eif4ebp2,
Eif4g1, Eif4g2, Eif4h, Eif5, Eif5a, Eif5a2, Elavl2, Elf2, Elf3, Elfn1, Elk4, Elmo1, Elmo2, Elovl1, Emc4, Emc6, Emid1, Emp1, Emp2, Emx1, Emx2, En2, Eno4, Enpp1, Enpp4,
Entrep1, Eomes, Ep400, Epb41l4b, Epb41l5, Epc1, Epha10, Epha3, Epha5, Epha6, Epha7, Epha8, Ephx4, Epm2a, Epn1, Erbb2, Erbb3, Erbb4, Erbin, Ercc6, Erfe, Ergic3, Eri1, Erich1, Erich2,
Erich5, Erlin2, Ermp1, Esco1, Espn, Esrrb, Esrrg, Etfbkmt, Etfdh, Etl4, Ets1, Etv4, Etv5, Etv6, Eva1c, Evi5l, Evx1, Exo1, Exoc1, Exoc2, Exoc3, Exoc5, Exoc6b, Exosc1, Exosc3,
Ext2, Eya1, Eya3, Eya4, Ezh2, F11r, F2rl3, F3, Fa2h, Fabp7, Fads2, Fads3, Fah, Fam110b, Fam114a1, Fam131a, Fam133b, Fam168b, Fam169a, Fam171b, Fam174b, Fam20c, Fam217b, Fam221a, Fam227a,
Fam241a, Fam241b, Fam3c, Fam47e, Fam53b, Fam81a, Fam8a1, Fam90a1b, Fancf, Fank1, Far1, Fat4, Fau, Fbn1, Fbxl14, Fbxl3, Fbxo11, Fbxo17, Fbxo34, Fbxo43, Fbxo7, Fbxw8, Fbxw9, Fcmr, Fetub,
Fev, Fezf1, Fgf1, Fgf10, Fgf12, Fgf13, Fgf14, Fgf16, Fgf2, Fgf5, Fgf8, Fgf9, Fgfr1, Fgfr2, Fgfr3, Fhdc1, Fhip2a, Fhod1, Fibcd1, Fign, Filip1l, Fitm2, Fkbp3, Fkbp6, Fkbp9,
Fli1, Flrt2, Flt1, Fmn1, Fnbp1, Fndc3c1, Fnip1, Fos, Foxa1, Foxa2, Foxb1, Foxb2, Foxc1, Foxc2, Foxd2, Foxd4, Foxe1, Foxg1, Foxi3, Foxj1, Foxl1, Foxl2, Foxo3, Foxo6, Foxp1,
Foxq1, Fra10ac1, Frat2, Frmd6, Frrs1l, Frs2, Frzb, Fscn1, Fsd1l, Fst, Fstl1, Fstl5, Fubp1, Furin, Fut10, Fut9, Fxr1, Fxyd7, Fyttd1, Fzd10, Gabbr2, Gabpb1, Gabra1, Gabra2, Gabra4,
Gabrb1, Gabrb2, Gabrb3, Gad1, Gad2, Gadd45a, Galnt10, Galnt12, Galnt16, Gan, Gar1, Gas2, Gas2l1, Gas7, Gata2, Gata3, Gata3os, Gata3un, Gata4, Gata6, Gbp7, Gbx1, Gcfc2, Gcgr, Gchfr,
Gck, Gclc, Gda, Gdap1, Gdf10, Gdf11, Gdf6, Gdnf, Gdpgp1, Gem, Gemin2, Gfra1, Gfra2, Gfra3, Gfra4, Ggact, Ggh, Ghr, Ghsr, Gid8, Gin1, Gipc3, Gja3, Gjb6, Gjd2,
Glcci1, Glod4, Glra1, Glrb, Gltpd2, Gm10190, Gm10447, Gm10645, Gm10699, Gm10837, Gm15217, Gm16181, Gm20441, Gm20695, Gm20696, Gm21985, Gm21992, Gm28042, Gm28230, Gm28308, Gm3625, Gm42791, Gm43517, Gm49486, Gm527,
Gm5447, Gm5468, Gm5617, Gm826, Gm9837, Gm9945, Gm9955, Gm9996, Gmds, Gnai2, Gnal, Gnaq, Gnas, Gnb4, Gne, Gng10, Gng11, Gng12, Gng4, Gnl2, Gnl3, Golga1, Golga5, Golim4, Golph3,
Golt1b, Gopc, Gosr1, Gp1bb, Gpank1, Gpat4, Gpatch1, Gpatch8, Gpbp1, Gpc5, Gpcpd1, Gphn, Gpr135, Gpr137, Gpr146, Gpr155, Gpr160, Gpr176, Gpr27, Gpr3, Gpr37, Gpr63, Gpr85, Gpr88, Gprc5c,
Gramd1a, Gramd1b, Grb10, Grb14, Grb7, Grem1, Grhpr, Gria2, Gria3, Gria4, Grik2, Grik4, Grin1, Grin2a, Grin3a, Grip1, Grk3, Grk4, Grm3, Grm4, Grm8, Grp, Gsc, Gsc2, Gscdt,
Gsdmd, Gss, Gstcd, Gstm6, Gstz1, Gsx1, Gsx2, Gtf2a1, Gtf2e1, Gtf2h1, Gtf2h2, Gtf2h4, Gtf2i, Gtf3c3, Gtf3c5, Gulp1, Gxylt2, Gyg1, H2-K1, H2-Q10, H2-Q7, H2-T13, H2ac25, H2ax, H3-3a,
H4c1, H60b, Hand1, Hand2, Hapln2, Has3, Haus7, Hccs, Hcfc2, Hcn4, Hcrtr1, Hcrtr2, Hecw1, Hecw2, Heg1, Helq, Helt, Hemk2, Henmt1, Herc3, Herc6, Hes2, Hes5, Hfm1, Hgsnat,
Hhip, Hibadh, Hic1, Hipk1, Hipk3, Hivep3, Hjurp, Hk2, Hkdc1, Hlf, Hltf, Hlx, Hmbox1, Hmcn1, Hmga1, Hmga2, Hmgb1, Hmgb3, Hmgcll1, Hmgcr, Hmgxb4, Hmox2, Hmx1, Hmx2, Hnf1b,
Hnrnph1, Hnrnpu, Hoatz, Hook2, Hopx, Hormad1, Hoxa1, Hoxa10, Hoxa2, Hoxa3, Hoxa4, Hoxa6, Hoxa7, Hoxa9, Hoxb1, Hoxb2, Hoxb3, Hoxb4, Hoxb5, Hoxb8, Hoxb9, Hoxc10, Hoxc11, Hoxc13, Hoxc5,
Hoxc6, Hoxc8, Hoxc9, Hoxd10, Hoxd13, Hoxd3, Hoxd4, Hoxd8, Hpgd, Hpn, Hps1, Hps3, Hps5, Hpse2, Hr, Hrh1, Hrh3, Hrk, Hs3st1, Hs3st3b1, Hs3st5, Hs6st2, Hsp90aa1, Hsp90ab1, Hspa12a,
Hspa14, Htr1b, Htr1f, Htr2c, Htr6, Hunk, Hydin, Hyou1, Ica1l, Icmt, Id3, Ier3, Iffo1, Ifna16, Ifngr1, Ifrd2, Ift122, Ift20, Ift25, Ift74, Igdcc3, Igf1, Igf2, Igf2bp2, Igf2r,
Igfbp4, Igfbp5, Ighmbp2, Igll1, Igsf10, Igsf11, Igsf9, Ikzf3, Il10ra, Il10rb, Il11ra1, Il15ra, Il1r1, Il1rap, Il1rapl1, Il1rl2, Il20ra, Il31ra, Il7, Ilkap, Immp2l, Impa1, Impa2, Inava, Inca1,
Inip, Ino80b, Ino80d, Inpp4a, Inpp5a, Inpp5f, Insig2, Insm1, Insm2, Insrr, Ints12, Ints14, Ints3, Ints9, Intu, Ip6k1, Ipo7, Ipo9, Iqcb1, Iqch, Iqck, Iqsec3, Irag2, Irak3, Irak4,
Irf1, Irf2bpl, Irf5, Irs2, Irx1, Irx2, Irx4, Irx6, Isca1, Iscu, Isl1, Isl2, Islr2, Ism1, Ism2, Isy1, Itga8, Itga9, Itgb3bp, Itgbl1, Itpk1, Itprip, Itsn2, Jazf1, Jdp2,
Jmjd7, Jrk, Jtb, Kalrn, Kansl1, Kansl1l, Kansl3, Kat14, Kat6a, Kat8, Katna1, Katnbl1, Kbtbd11, Kbtbd12, Kbtbd4, Kbtbd6, Kcmf1, Kcna2, Kcna3, Kcna6, Kcnb2, Kcnc2, Kcnd2, Kcnd3, Kcng3,
Kcnh7, Kcnh8, Kcnj10, Kcnj12, Kcnj2, Kcnj3, Kcnj4, Kcnk10, Kcnma1, Kcnmb4, Kcnq2, Kcnq4, Kcnq5, Kcns3, Kcnt2, Kcnv1, Kcp, Kctd10, Kctd12, Kctd7, Kdelr3, Kdg4, Kdm2b, Kdm3a, Kdm4a,
Kdm4d, Kdr, Khdrbs1, Khdrbs2, Khdrbs3, Khsrp, Kiaa0895, Kif15, Kif19a, Kif1a, Kif1c, Kif20a, Kif26b, Kif2a, Kif5c, Kifc2, Kifc5b, Kirrel1, Kitl, Kl, Klf14, Klf3, Klf7, Klf9, Klhdc1,
Klhdc8b, Klhl14, Klhl15, Klhl20, Klhl25, Klhl34, Klhl35, Kmt2a, Kpna2, Kpna3, Kpnb1, Krit1, Krt19, Krt42, Krt81, L3mbtl3, Lacc1, Lama5, Lamp5, Lamtor1, Lamtor5, Lancl3, Larp4, Lasp1, Lats2,
Lbhd1, Lbx1, Lbx2, Lck, Lcp1, Ldb1, Lef1, Lemd1, Lemd3, Letm1, Lgals3, Lgr5, Lhpp, Lhx1, Lhx2, Lhx3, Lhx4, Lhx6, Lhx8, Lhx9, Lif, Lifr, Lims2, Lin7a, Lingo2,
Lins1, Lipg, Litaf, Llgl1, Lmbr1l, Lmbrd2, Lmf1, Lmnb1, Lmo2, Lmo4, Lmx1a, Lnpep, Lonrf1, Lonrf3, Lox, Lpar1, Lpcat1, Lpcat3, Lpin2, Lrat, Lrba, Lrfn5, Lrif1, Lrp1b, Lrp2,
Lrp6, Lrrc10b, Lrrc4, Lrrc42, Lrrc4c, Lrrc51, Lrrc63, Lrrc7, Lrrc75a, Lrrc8b, Lrrc8d, Lrrcc1, Lrrfip1, Lrrtm1, Lrrtm3, Lrsam1, Lsm11, Lsm12, Lsm14b, Ltbp2, Ltk, Luc7l, Luc7l2, Ly6h, Lypd1,
Lypd4, Lysmd4, Lzic, Lztfl1, M1ap, Mab21l2, Macir, Macroh2a1, Mad2l1, Mad2l2, Mael, Magi1, Mal, Mamld1, Man1a2, Man1c1, Man2a1, Man2c1, Manba, Maneal, Manf, Map1lc3a, Map2k1, Map2k4, Map2k5,
Map3k15, Map3k5, Map3k6, Map3k7, Mapk14, Mapk6, Mapk7, Mapre2, Mapre3, Marchf8, Mark1, Marveld3, Mast2, Mast4, Matn4, Mbd4, Mblac2, Mboat1, Mbp, Mcc, Mcidas, Mcl1, Mcm8, Mcoln2, Mdfic,
Mdga1, Mdga2, Mdh2, Mdm2, Mdm4, Mecom, Med13, Mef2a, Mef2c, Mei1, Meikin, Meioc, Meis1, Meis2, Meis3, Meltf, Mest, Metap1d, Mettl1, Mettl15, Mettl25b, Mettl8, Mfn1, Mfsd1, Mfsd2a,
Mga, Mgat1, Mgat4b, Mgll, Mia2, Mical2, Micu1, Mid2, Mims1, Mipep, Mis18a, Misp3, Mitd1, Mixl1, Mkln1, Mknk2, Mkrn1, Mlf1, Mlf2, Mllt10, Mllt3, Mlx, Mmaa, Mmab, Mmgt2,
Mmp16, Mmp28, Mmp9, Mnat1, Mob1a, Mocs2, Mogat1, Mov10l1, Mpc2, Mpdz, Mphosph10, Mphosph9, Mplkip, Mpp1, Mpped1, Mpv17l, Mrgbp, Mrnip, Mroh5, Mroh8, Mrpl2, Mrpl20, Mrpl21, Mrpl3, Mrpl30,
Mrpl49, Mrpl9, Mrps17, Mrps18c, Mrps2, Msantd3, Msc, Msh3, Msi1, Msl1, Msrb2, Msx2, Mta2, Mtarc2, Mtch2, Mtcl2, Mtdh, Mterf3, Mtfr1, Mtg1, Mthfd2l, Mtmr10, Mtmr11, Mtmr4, Mtmr9,
Mtus1, Mtx3, Mul1, Mutyh, Mvd, Mxi1, Myb, Myc, Mycbp2, Myh11, Myl3, Myl4, Myo10, Myo19, Myo1b, Myo5b, Mzf1, Mzt2, N4bp2l1, Naa15, Naa30, Naa60, Nacc1, Nacc2, Naf1,
Nagpa, Nalf2, Nanos1, Nap1l5, Napepld, Nat10, Nav1, Naxe, Nbea, Nbl1, Ncam1, Ncam2, Nceh1, Ncf4, Nckap5, Nckipsd, Ncmap, Nde1, Ndel1, Ndn, Ndnf, Ndrg1, Ndrg4, Ndst3, Ndufa1,
Ndufa12, Ndufaf4, Ndufaf7, Ndufb9, Ndufs3, Ndufs6, Ndufs8, Ndufv2, Ndufv3, Nebl, Necab2, Nedd4, Nefl, Nelfcd, Net1, Neu2, Neurog3, Nexn, Nfatc2, Nfia, Nfix, Nfkbid, Nfkbiz, Nfxl1, Nfyb,
Ngrn, Nhlrc3, Nhsl2, Nid2, Nin, Ninj1, Nipal2, Nipbl, Nkain1, Nkx1-1, Nkx1-2, Nkx2-1, Nkx2-2, Nkx2-3, Nkx6-1, Nle1, Nlgn1, Nlgn2, Nlk, Nmbr, Nme6, Nmnat1, Nmnat2, Nmt1, Nmu,
Noc4l, Nod1, Nog, Nol10, Nol4, Nol4l, Nop14, Nop2, Nop56, Nop58, Nos1ap, Notum, Nova1, Npas2, Npas4, Npcd, Nphs2, Nploc4, Npm1, Nppc, Npr3, Nptx1, Nptxr, Npy2r, Npy5r,
Nr2c2, Nr2e1, Nr2f1, Nr2f2, Nr4a2, Nr4a3, Nr5a1, Nrbp1, Nrbp2, Nrep, Nrg1, Nrg3, Nrg4, Nrn1, Nrp2, Nrtn, Nrxn1, Nrxn2, Nsf, Nsg1, Nsmaf, Nsmce3, Nsmce4a, Nsun2, Nsun6,
Nt5e, Ntn1, Ntn4, Ntng1, Ntng2, Ntrk1, Ntrk2, Ntrk3, Nudt5, Nup210, Nvl, Nxph1, Nxph2, Oard1, Oat, Obi1, Ociad1, Odad4, Odr4, Olig1, Onecut1, Onecut2, Opcml, Optn, Orai1,
Orc2, Orc5, Osbp, Osbpl6, Osbpl8, Ostm1, Otop1, Otp, Otub1, Otud3, Otulinl, Otx1, Ovol1, Ovol2, Oxa1l, Oxct1, Oxr1, P2rx2, P2ry1, P2ry2, P4ha2, P4htm, Pacc1, Pacrg, Pacs2,
Pacsin1, Paics, Paip1, Paip2, Paip2b, Pak1ip1, Pak6, Palld, Palm3, Palmd, Pan2, Pank2, Panx3, Papola, Papolb, Pappa, Paqr5, Paqr9, Pard3b, Pask, Patj, Pax1, Pax2, Pax3, Pax5,
Pax6, Pax9, Pbrm1, Pbx1, Pbx3, Pcdh1, Pcdh10, Pcdh15, Pcdh18, Pcdh19, Pcdh7, Pcdh9, Pcdha4, Pcdhac2, Pcdhb2, Pcdhga9, Pced1b, Pcgf1, Pcgf5, Pcid2, Pclo, Pcna, Pcnx1, Pcolce2, Pctp,
Pde10a, Pde4a, Pde4b, Pde4d, Pde4dip, Pde7a, Pde7b, Pde8a, Pde8b, Pdgfc, Pdgfd, Pdgfra, Pdia3, Pdlim1, Pdlim2, Pds5a, Pdss1, Pdss2, Pdx1, Pdxdc1, Pdzrn3, Pdzrn4, Pear1, Peli3, Pemt,
Penk, Pex10, Pex12, Pex19, Pex26, Pex3, Pfdn4, Pfkfb3, Pfkp, Pgam1, Pgap1, Pgap3, Pgghg, Pgm2l1, Pgrmc2, Phactr1, Phactr2, Phax, Phf13, Phf24, Phf7, Phldb3, Phox2b, Phtf1, Pi4kb,
Pias1, Pias3, Pick1, Piezo2, Pigk, Pigo, Pigq, Pigw, Pigx, Pigyl, Pigz, Pik3c3, Pik3cb, Pik3cd, Pik3r3, Pin1, Pip4k2a, Pip4p1, Pisd, Pithd1, Pitpnm3, Pitx1, Pitx2, Pjvk, Pkd2l2,
Pkdcc, Pkia, Pkm, Pknox2, Pkp4, Pla2g6, Pla2g7, Plaat5, Plag1, Plb1, Plcb1, Plcb2, Plcb4, Plce1, Plch1, Plch2, Pld1, Pld2, Plec, Plekha1, Plekha5, Plekhb2, Plekhg1, Plekhh2, Plekhh3,
Plgrkt, Pllp, Plod1, Plppr1, Plppr4, Pls1, Plscr4, Plxdc1, Plxna4, Pm20d2, Pmaip1, Pmel, Pmp22, Pnisr, Pnma2, Pnma8a, Pnpla8, Poc5, Podn, Podxl, Poglut1, Pole4, Polg2, Polk, Polr1h,
Polr2m, Polr3d, Polr3e, Polr3g, Polr3gl, Pom121l2, Pomt1, Pomt2, Pon2, Pon3, Pot1b, Pou3f2, Pou3f3, Pou4f1, Pou4f3, Pou6f1, Ppa2, Ppara, Ppat, Ppfia1, Ppfibp1, Pphln1, Ppic, Ppie, Ppig,
Ppm1d, Ppp1cc, Ppp1r15b, Ppp1r1b, Ppp1r26, Ppp1r3c, Ppp1r3e, Ppp1r7, Ppp1r9b, Ppp2cb, Ppp2r2c, Ppp2r5a, Ppp2r5e, Ppp3ca, Ppp3r2, Ppp4r4, Ppp6r3, Ppt1, Ppt2, Prdm1, Prdm11, Prdm13, Prdm15, Prdm16, Prdm5,
Prdm6, Prdm8, Prelid3a, Prelid3b, Prex1, Prickle1, Prickle2, Prkaa1, Prkag2, Prkag3, Prkar1b, Prkar2b, Prkcq, Prkd3, Prkn, Prlr, Prob1, Proca1, Prok2, Prorsd1, Proser1, Prox1, Prpf38b, Prpf39, Prpf40a,
Prr18, Prr5l, Prrc2c, Prrt4, Prrx2, Prxl2b, Psd4, Psen1, Psma1, Psma4, Psma7, Psmc3, Psmd11, Psmd8, Pstk, Ptbp3, Ptcd1, Ptch1, Ptchd3, Ptdss2, Pten, Ptger4, Pth1r, Ptk2, Ptms,
Ptov1, Ptp4a1, Ptp4a2, Ptpdc1, Ptpn1, Ptpn20, Ptpn4, Ptpn5, Ptprd, Ptpre, Ptprm, Ptprz1, Pttg1ip, Ptx3, Puf60, Pum3, Pus3, Pus7, Pvalb, Pwp1, Pxdc1, Pxdn, Pxk, Pxylp1, Pyroxd1,
Qdpr, Qki, Qrfpr, Qrfprl, Qtman, Rab11a, Rab11fip2, Rab20, Rab23, Rab27a, Rab29, Rab3gap2, Rab6a, Rab8b, Rabgap1l, Rabif, Rabl3, Rad23a, Rad51ap2, Rad51c, Rad51d, Rad54b, Rad9b, Raet1e, Rai1,
Rai2, Ranbp3l, Ranbp9, Rap1b, Rap1gap, Rap1gds1, Rapgef6, Raph1, Rasa4, Rasd2, Rasef, Rasgef1b, Rasgrf1, Rasgrp1, Rasgrp3, Rasl10a, Rasl11b, Rasl2-9, Rassf5, Rassf8, Rax, Rb1, Rbbp5, Rbbp8nl, Rbfox3,
Rbis, Rbm11, Rbm14, Rbm25, Rbm26, Rbm33, Rbm43, Rbm46, Rbm6, Rbm7, Rbm8a, Rbms1, Rbmxl1, Rbp4, Rc3h1, Rcc1, Rcn2, Rcor2, Rec8, Recql, Relch, Reln, Rere, Resf1, Rfc1,
Rfc3, Rffl, Rflnb, Rfx4, Rgcc, Rgl1, Rgl2, Rgl3, Rgma, Rgmb, Rgs10, Rgs16, Rgs19, Rgs2, Rgs20, Rgs6, Rgs8, Rgs9, Rhbdl3, Rhcg, Rhobtb3, Rhoq, Rhot1, Rhpn1, Ribc2,
Rictor, Rimkla, Rimklb, Rims1, Rims2, Riox2, Ripor2, Ripply2, Ripply3, Rmdn1, Rmnd1, Rnf11, Rnf122, Rnf13, Rnf14, Rnf144b, Rnf145, Rnf19a, Rnf2, Rnf212, Rnf217, Rnf220, Rnf227, Rnf4, Rnf40,
Rnf6, Rnf8, Rnmt, Rnpc3, Ro60, Robo2, Robo3, Ror2, Rpl11, Rpl12, Rpl13, Rpl4, Rpl6, Rplp2, Rpn2, Rps14, Rps20, Rps23, Rps27l, Rpsa, Rreb1, Rrp9, Rsbn1, Rsl1d1, Rsl24d1,
Rspo1, Rsrc1, Rtcb, Rtel1, Rtl4, Rtn1, Rtn4rl2, Rubcn, Rundc3b, Runx1t1, Runx2, Runx3, Rusc2, Rxrg, S1pr5, Sall3, Samd15, Samd4, Samd5, Samtor, Sarm1, Sart3, Satb1, Satb2, Sav1,
Sbds, Sbf1, Sbk2, Sbspon, Scaf11, Scamp2, Scg2, Scg3, Scgn, Schip1, Scly, Scn4b, Scn5a, Scn8a, Scn9a, Scnn1g, Scp2, Scrt2, Sctr, Scube3, Scyl2, Sdc3, Sdhaf2, Sdhaf4, Sdk1,
Sec22b, Sec24a, Sec31a, Sec62, Sel1l3, Selenoh, Sema3a, Sema3c, Sema5b, Sema6d, Septin3, Septin6, Septin7, Septin8, Septin9, Serf1, Serhl, Serinc3, Sertad2, Sertad4, Setbp1, Setd1a, Setdb2, Setmar, Sez6,
Sez6l, Sf3a1, Sf3a3, Sfmbt1, Sfmbt2, Sfrp2, Sgcd, Sgip1, Sgk1, Sgk3, Sgms2, Sgpp1, Sgpp2, Sh3bgr, Sh3bgrl2, Sh3d19, Sh3glb1, Sh3kbp1, Sh3rf1, Sh3rf3, Shank3, Shb, Shc3, Shc4, She,
Shh, Shisa3, Shisa6, Shisa7, Shisa8, Shisa9, Shisal2b, Shox2, Shprh, Shq1, Shroom1, Shroom3, Siae, Sidt1, Sidt2, Sigmar1, Sik3, Sim1, Sim2, Sin3a, Six1, Six3, Skic3, Skida1, Skil,
Skor1, Skor2, Skp1, Skp2, Slain2, Slc10a4, Slc10a4-ps, Slc12a6, Slc12a9, Slc16a12, Slc16a14, Slc17a7, Slc18a3, Slc19a2, Slc1a2, Slc20a1, Slc22a15, Slc22a16, Slc22a23, Slc22a3, Slc22a4, Slc22a5, Slc24a4, Slc25a12, Slc25a23,
Slc25a31, Slc25a32, Slc25a33, Slc25a4, Slc25a40, Slc25a48, Slc25a5, Slc26a5, Slc28a3, Slc2a3, Slc30a2, Slc33a1, Slc35a1, Slc35a3, Slc35b4, Slc35d3, Slc35f4, Slc35g1, Slc35g2, Slc36a4, Slc38a3, Slc38a6, Slc39a3, Slc40a1, Slc41a2,
Slc43a1, Slc45a3, Slc45a4, Slc47a1, Slc47a2, Slc4a1ap, Slc4a2, Slc4a4, Slc52a3, Slc5a1, Slc60a1, Slc60a2a, Slc60a2c, Slc6a16, Slc6a17, Slc6a2, Slc6a4, Slc6a5, Slc6a7, Slc72a1, Slc7a2, Slc9a2, Slc9a8, Slc9b2, Slco3a1,
Slco4a1, Slco4c1, Slco5a1, Slfn9, Slit1, Slit3, Slitrk3, Slmap, Smagp, Smap1, Smarcal1, Smarcd3, Smarce1, Smc1b, Smim19, Smim7, Smim8, Smo, Smox, Smpd2, Sms, Smu1, Smyd5, Snap23, Snapc5,
Sncb, Snph, Snrnp200, Snrnp35, Snrnp40, Snrnp70, Sntb1, Sntg1, Snu13, Snx12, Snx13, Snx25, Snx32, Snx8, Sobp, Socs1, Socs2, Socs4, Socs6, Socs7, Sorcs2, Sorcs3, Sort1, Sos2, Sowaha,
Sowahc, Sox1, Sox14, Sox17, Sox18, Sox4, Sox5, Sox6, Sox9, Sp1, Sp3, Sp6, Sp8, Sp9, Spa17, Spaca1, Spaca9, Spag6, Spag7, Spag9, Spart, Spata18, Spata22, Spata3, Spata7,
Spats2, Spats2l, Spdya, Spef1, Speg, Spg11, Sphk1, Spice1, Spmip7, Spon1, Spop, Spopl, Spry1, Spry2, Sptb, Sptbn1, Sptbn4, Spty2d1, Sqle, Sqor, Src, Srcap, Srd5a1, Srd5a3, Srek1ip1,
Srgn, Srl, Srp19, Srpk1, Srrm4, Srsf1, Ss18, Ss18l1, Ssb, Ssbp2, Ssbp3, Ssh2, St13, St7, St8sia2, Stac, Stambpl1, Stap2, Stard13, Stard3nl, Stard6, Stat3, Stat5a, Stau2, Stbd1,
Steap2, Steap3, Stk10, Stk17b, Stk31, Stk32a, Stk33, Stk39, Stom, Ston1, Stox1, Stpg2, Strip2, Stt3a, Stx11, Stx16, Stx17, Stxbp2, Styxl1, Sucla2, Suds3, Sugct, Sult3a1, Suox, Supt5,
Supt7l, Surf6, Susd1, Susd5, Suv39h2, Sv2b, Sv2c, Svbp, Swt1, Syce2, Syde2, Syf2, Syndig1, Syne3, Syngap1, Syngr3, Syngr4, Synj1, Sypl1, Syt10, Syt12, Syt13, Syt14, Syt2, Syt4,
Syt6, Syt7, Syvn1, T, Tacstd2, Taf1b, Taf4, Taf5l, Tal1, Tal2, Taok3, Tardbp, Tasor, Tatdn1, Tax1bp3, Tbc1d1, Tbc1d14, Tbc1d20, Tbc1d22b, Tbcb, Tbl1x, Tbl2, Tbl3, Tbr1, Tbrg1,
Tbrg4, Tbx1, Tbx15, Tbx18, Tbx2, Tbx20, Tbx3, Tbx4, Tbx5, Tcaf1, Tcam1, Tcea2, Tceanc2, Tcf12, Tcf24, Tcp11, Tcp11l1, Tcte2, Tdrd7, Tdrkh, Tekt1, Tenm3, Tenm4, Tent5a, Tep1,
Tes, Tet2, Tex12, Tex13c2, Tex9, Tfap2b, Tfap2c, Tfap2d, Tfb1m, Tfeb, Tfrc, Tgfb2, Tgfbrap1, Thap2, Thbs2, Thbs3, Thbs4, Them7, Thsd1, Thumpd1, Thumpd2, Tial1, Tifa, Tigar, Timcc,
Timm10b, Timm17a, Timmdc1, Timp2, Tiprl, Tlcd3a, Tlcd4, Tlx2, Tlx3, Tm2d1, Tma16, Tma7, Tmbim1, Tmbim4, Tmc6, Tmc7, Tmcc1, Tmcc2, Tmed2, Tmed5, Tmed8, Tmeff2, Tmem106b, Tmem109, Tmem128,
Tmem131, Tmem132e, Tmem143, Tmem147, Tmem178, Tmem178b, Tmem191, Tmem200b, Tmem205, Tmem215, Tmem217, Tmem222, Tmem229b, Tmem237, Tmem238, Tmem260, Tmem266, Tmem271rt, Tmem38a, Tmem38b, Tmem52, Tmem59, Tmem59l, Tmem62, Tmem74,
Tmod1, Tmod2, Tmod3, Tmprss2, Tmtc1, Tmtc4, Tmub1, Tnfaip2, Tnfaip3, Tnfaip8, Tnfrsf8, Tnfsf11, Tnfsf12, Tnfsfm13, Tnik, Tnip2, Tnk2, Tnpo1, Tnpo2, Tnrc6b, Tns1, Toe1, Tollip, Tomm5, Top6bl,
Tox, Tox2, Tpd52l1, Tpm1, Tpm2, Tpr, Tpt1, Tra2b, Trak2, Tram1, Trank1, Trbj2-7, Tril, Trim17, Trim2, Trim26, Trim32, Trim44, Trim52, Trio, Trip11, Trip4, Trir, Trmt1l, Trmt44,
Trmt5, Trmt6, Trnp1, Trpc5, Trpm8, Trpv2, Trub2, Tsc22d1, Tsga10, Tspan12, Tspan14, Tspan18, Tspan33, Tsr3, Tssk3, Ttc14, Ttc17, Ttc19, Ttc21a, Ttc28, Ttc6, Ttc9, Ttk, Ttll13, Ttll4,
Ttll7, Ttll9, Ttpal, Ttyh2, Tub, Tuba1a, Tuba4a, Tubb2a, Tubb6, Tubg2, Tubgcp4, Tulp1, Tulp4, Twf1, Twist1, Txn2, Txndc15, Txndc5, Txnip, Txnl4b, Tyw1, Tyw2, U2af2, Ubap2l, Ubc,
Ube2d1, Ube2d3, Ube2e2, Ube2j1, Ube2l6, Ube2q1, Ube2w, Ube2z, Ube3b, Ube4a, Ubl3, Ubl7, Ublcp1, Ubr1, Ubr2, Ubr4, Ubxn2a, Uchl1, Uchl3, Uchl5, Uckl1, Ufsp2, Ugcg, Ugdh, Uggt2,
Ugp2, Uhmk1, Uimc1, Ulk2, Unc45b, Unc5a, Unc5c, Unc5d, Unc80, Uncx, Unkl, Uqcc3, Urb2, Urgcp, Uso1, Usp13, Usp21, Usp25, Usp3, Usp4, Usp40, Usp43, Usp49, Usp51, Usp53,
Usp6nl, Uspl1, Utp11, Utp15, Utp25, Utp6, Uxs1, Vangl1, Vangl2, Vat1l, Vav3, Vax1, Vax2, Vcan, Vcpkmt, Vezt, Vgll2, Vgll3, Virma, Vopp1, Vps13b, Vps26a, Vps36, Vps45, Vps4a,
Vsig10, Vsnl1, Vstm2a, Vstm2b, Vstm2l, Vti1a, Vwa5b2, Vwc2, Vwc2l, Washc4, Wbp1, Wdhd1, Wdr31, Wdr36, Wdr37, Wdr4, Wdr41, Wdr62, Wdr73, Wdr89, Wee1, Whr1, Whrn, Wipf3, Wiz,
Wls, Wnk2, Wnt10a, Wnt10b, Wnt11, Wnt2, Wnt3, Wnt3a, Wnt5a, Wnt7b, Wnt9b, Wsb2, Wscd1, Wscd2, Wtap, Wtip, Xkr4, Xpnpep3, Xpo4, Xpot, Xrcc5, Xrcc6, Xtbd1, Xxylt1, Yap1,
Yjefn3, Ywhag, Ywhaq, Zar1, Zbtb1, Zbtb11, Zbtb12, Zbtb18, Zbtb25, Zbtb38, Zbtb41, Zbtb42, Zbtb43, Zbtb46, Zbtb7a, Zc3h13, Zc3hc1, Zcchc17, Zcchc2, Zcchc4, Zcchc7, Zcrb1, Zdbf2, Zdhhc12, Zdhhc14,
Zdhhc21, Zdhhc23, Zdhhc25, Zdhhc6, Zdhhc7, Zeb1, Zeb2, Zfand3, Zfand5, Zfat, Zfc3h1, Zfhx3, Zfhx4, Zfp105, Zfp106, Zfp143, Zfp174, Zfp184, Zfp207, Zfp236, Zfp248, Zfp26, Zfp263, Zfp277, Zfp286,
Zfp341, Zfp36l2, Zfp384, Zfp385b, Zfp408, Zfp422, Zfp459, Zfp516, Zfp521, Zfp536, Zfp563, Zfp57, Zfp597, Zfp608, Zfp609, Zfp61, Zfp618, Zfp638, Zfp64, Zfp644, Zfp661, Zfp663, Zfp664, Zfp706, Zfp707,
Zfp709, Zfp712, Zfp746, Zfp787, Zfp800, Zfp82, Zfp9, Zfp945, Zfp950, Zfp981, Zfp988, Zfpm2, Zfyve16, Zhx2, Zic1, Zic4, Zkscan16, Zkscan8, Zmiz1, Zmym4, Zmynd11, Zmynd15, Znrf2, Znrf3, Zpbp2,
Zpr1, Zscan29, Zswim7, Zwilch, Zzef1
